Kinase: CSNK1G3 (casein kinase 1 gamma 3)
Species: Homo sapiens
Database: KEA3, STRING.bind library
Content: physical partners from STRING

Interacting proteins (23):
- A1BG-AS1 (A1BG antisense RNA 1)
- ANKLE2 (ankyrin repeat and LEM domain containing 2)
- AXIN1 (axin 1)
- AXIN2 (axin 2)
- CRY1 (cryptochrome circadian regulator 1)
- CRY2 (cryptochrome circadian regulator 2)
- GRK2 (G protein-coupled receptor kinase 2)
- GRK3 (G protein-coupled receptor kinase 3)
- GSK3A (glycogen synthase kinase 3 alpha)
- GSK3B (glycogen synthase kinase 3 beta)
- LTV1 (LTV1 ribosome biogenesis factor)
- PCM1 (pericentriolar material 1)
- PPP4R1 (protein phosphatase 4 regulatory subunit 1)
- PRKACA (protein kinase cAMP-activated catalytic subunit alpha)
- PRKACB (protein kinase cAMP-activated catalytic subunit beta)
- PRKACG (protein kinase cAMP-activated catalytic subunit gamma)
- RIOK2 (RIO kinase 2)
- RPS25 (ribosomal protein S25)
- RPS8 (ribosomal protein S8)
- TSR1 (TSR1 ribosome maturation factor)
- VRK1 (VRK serine/threonine kinase 1)
- VRK2 (VRK serine/threonine kinase 2)
- VRK3 (VRK serine/threonine kinase 3)
